Organism: Homo sapiens
Source: miEAA, NPInter mature

microRNAs (5):
hsa-miR-135b-5p, hsa-miR-140-3p, hsa-miR-151a-3p, hsa-miR-328-3p, hsa-miR-494-3p

microRNA set: RP11-297M9.2
